Organism: Homo sapiens
Source: TFLink, small- and large-scale evidence (part 2 of 4)

Targets, continued:
RGS9BP, HDX, IFT80, GHRL, SEC11A, MARCHF9, YWHAQ, TEX14, LIMD2, CEP85L, HPS3, POLD2, TRAF3, MAP3K11, PFKL, SGPP1, SLC7A4, DOLK, GLA, POM121L2, SVIL, RAD51C, RPL23, KCNK7, GIT2,
CBY2, TLR6, PSMD13, SRSF12, PLCXD2, GALM, HTR1A, PRAME, CFAP52, LRTOMT, MDK, LDLRAD1, IGFL4, DSC2, PTPN3, PTBP2, KRT72, ANKRD24, KIT, BCL11A, CDKN3, SYNCRIP, PELP1, RBBP8, ZNF584,
SLC18B1, HBG1, RACGAP1, ZNF566, IGLV3-32, ZFPM2, HNF4A, CABP1, TUBGCP4, BTN3A1, SMIM20, RCC1L, PLA2G6, ZDHHC18, BORCS6, KDM4A, RHO, MGST1, GMPPB, MMP23B, CSTF1, ATF4, CNRIP1, ZNF185, CHN1,
NCEH1, OSBPL10, CDAN1, ADGRL2, MAP3K20, UBAC2, APOBR, MCCC2, HSPA14, FAM217B, NTHL1, C21orf91, PLEKHH1, NIBAN1, XKR6, NUP133, RNF19A, SMTNL2, YTHDF1, KIF6, COMTD1, RFTN1, ERF, H2AC12, CLTA,
MPZL2, MOGAT3, MTHFSD, MTHFR, PFKFB3, PLSCR2, UBTD2, DHDH, RELCH, SLC35E1, ATP6V0A1, AFG2B, CDK4, AMER3, BTBD8, WASHC4, ZNF831, NRN1, RRAGC, TMEM208, KLHL26, PDZD11, GBP6, RNF227, PHLDB2,
INPP4B, TMEM117, FAM167A, NAA30, GMFB, FOXO3, MANSC1, MMP15, CYSTM1, SAMD15, BAZ1A, ZNF143, FBXO42, CITED1, OAT, NAGS, FN3K, FAM111A, RAD51B, LCN12, AASDH, KCP, RDH10, PTAR1, SMARCD3,
ERLN, MFSD11, ERMAP, HAS2, SLC27A3, STOM, MED24, ORM2, ATF6B, ZNF236, MND1, DIP2C-AS1, RER1, GNB2, CRPPA, SLC2A1, GPR180, DPH1, SLC25A12, CCDC152, PIP5K1B, NUP62, MRPL41, AK4, LRRC23,
NPDC1, STK33, HIVEP3, CARD6, STMN1, APPL1, TMEM221, ADAM22, PPHLN1, MRPL16, PDGFB, MED6, NUBP2, B3GNT5, ATP7B, TRIML1, OVCA2, PPDPF, KBTBD11, PXYLP1, PDCD10, HAAO, STARD13, SHF, HUNK,
DMWD, METTL8, USP15, GRB2, RETREG1, ZNF776, ADK, AIG1, CPQ, ATG4D, DBP, PGM2, MMRN2, GPATCH2L, MXRA8, GEMIN8, TAF1C, PTPN2, ATXN7L3, CMAS, ZBTB47, CAPG, PRDM2, SLC43A2, STEAP3,
SNAP91, UNKL, CCDC33, BMPR2, TRA2B, HVCN1, TSPAN2, CCDC15, EPB41L4B, SQLE, TOR1AIP1, SLC26A10P, CCR5, AP1M2, HYAL3, MARCHF6, GABPB1, RIC8B, C12orf43, IL17RE, ZSWIM4, SRP19, CYRIB, CDK20, DCAF7,
DOCK10, TRMT13, BORA, TMPRSS4, TMCC1, LRRC28, NBPF19, FAM241B, SDC4, TGFBI, H2BC9, RASGEF1C, CEP104, PFDN1, HSBP1, AP1G2, MYRIP, CA11, USP20, MACO1, MAPKBP1, IMMP1L, CCDC120, SLC27A6, MMP3,
NAT14, RTN4IP1, GSTZ1, PSG6, PKD2L2, FNIP2, ITGB6, COX16, TMEM8B, GINS4, MRM1, SOX21, PKDCC, EMP1, WNT10B, TIPRL, COPS7A, ACAA1, PACSIN3, FAM234B, SURF1, ERAP2, RYK, CREB5, COX11,
C6orf62, GAL3ST1, SGTA, KXD1, MRPS7, GPT2, VDAC3, ERCC1, EYA4, PRDM10, NOB1, TRGV9, SLC41A2, HHEX, SLFN5, METRNL, IFIT5, RPL9, SCAMP2, IER5L, ITGB8, KIAA1671, SYMPK, NBPF15, AIFM3,
HENMT1, KCNQ1, PDK3, TMEM70, CDCA8, TMEM192, SMC1A, SLC4A2, CNOT2, IRF2BP2, NSMF, KLF13, CIMAP1B, UBE2V1, CCP110, KDM1B, ITPR2, ABHD12, SLC45A1, DERL2, MICALL1, CSPP1, RPL23A, LOC402624, ADAMTS12,
TICAM1, SIRPD, MFAP2, TVP23B, HCK, SCYL1, HIF1A, ADGRA1, PLEKHH2, CDC34, SH2D2A, RORA, IDH3G, HOXD1, PCMT1, HOXC8, SLA, TLNRD1, RBM43, DLX6, CCDC97, SLC26A2, LIG4, ST6GALNAC6, ACKR3,
PHGR1, RBM39, AIFM1, CUL3, SMAD7, ZFP41, TOM1L1, ZDHHC7, USP5, BCL11B, VASN, PTGS2, EIF3H, WDR44, FAM120A, JADE1, ATP2A2, ABI3BP, ZNF232, TRIM2, ZBTB3, VAV2, MCCC1, BOD1L1, RGS4,
SPIDR, OTUB1, STT3B, KPNA3, CLDN1, CILK1, RSPO3, ARHGEF25, CCNH, UGT2B7, CD300A, CYB5A, LEMD2, MACROD1, CBLN3, YBX3, CUL9, FAM3C, TRBJ2-5, SENP2, CHMP3, NUTF2, FCF1, AZIN1, NUDT17,
KCNJ5-AS1, ARHGEF37, SAMD12, TRAM1L1, CPTP, RAB43, AP2A1, EMC9, SRSF10, ZP1, CELSR2, SHC4, GTF3A, ERC2, FAM53B, RNF126, FAM120AOS, GFER, KLHL24, NCBP2, ZNF552, CHRM4, LAT, EFNA4, H3-3A,
FAM20B, VIL1, NHLRC1, PRKAG2, ZNF573, ZNF266, PYCR2, KAT6B, ZNF385B, FLT3LG, RALGPS2, SCO1, RGS2, ISM1, GRB7, OPA1, VGLL4, EPS8L2, WSB1, ZC4H2, PCGF6, ANKRD17, EZHIP, DUSP2, HSD17B12,
ADRA2A, JAML, PMPCB, AFF3, CDK11A, UCK1, GAS7, TMEM156, CYTH1, HECTD3, AFAP1L1, SLC16A7, LTB4R, NFAT5, PGAP3, PDZD8, SASS6, ZNF180, HERC5, SLC35A4, PTPRK, ZC3HAV1, FYRD1, ZBTB5, AGFG1,
GABRE, PPP1R1C, NOXA1, CEL, PDP2, CPD, RAB14, RHOH, PEBP4, ING3, RNF208, KBTBD4, PGP, GAA, DNM1L, YY1AP1, ABHD6, MSH5, ZFAT, MRPL10, TWIST1, KRT80, JAGN1, DACT3, GRM6,
AS3MT, ARAP1, SYNPR, PRELID3B, LSM14A, SLC25A19, ATMIN, NRP1, CPM, SEC23A, TTC32, TUBG1, ADH5, CEP250, DPF1, LIMK1, LPIN3, GRK6, PDCD11, PLA2G2E, CMSS1, VPS35, BCL2L2, NAV2, MRPL20,
IBA57, CHAF1A, ZFTA, GPR108, UBR3, TMED2, CLMB, TAF1A, BCO2, BTG1, SLC49A3, MROH1, GGT1, CYSLTR2, SYNJ2BP-COX16, TRNT1, SLC6A20, NIPBL, FAM222B, LONP1, MAGEB1, C8orf74, KDM7A, PLEKHM1, PPARA,
PRSS36, TTC22, FTCDNL1, FYTTD1, PPIL2, PSME3IP1, NDUFAF8, GGCX, MAP3K3, VPS33B, TWSG1, NECAB3, RAC3, SNX20, ZNF213, DDX21, AGR2, MRPL49, MASP1, TAF9, AMZ1, NADSYN1, DHCR7, S100A3, TSPAN7,
CNPY3, CBY1, ZDHHC6, TMEM67, SYS1, PHC1, ACY1, ELP4, SRRM4, B3GALNT1, PDSS2, CMC4, BICRA, TAGLN3, ULK1, PPP1R16B, SH3GLB2, KAZALD1, TOPBP1, MCRIP2, GSDMC, ATP5MJ, BANF1, MAPK11, WDR37,
ZNF425, GLCE, BCL6, DCAF11, HECA, ACTMAP, RUBCNL, KCTD15, TTLL4, COX5A, TTPAL, RBMXL1, RAG2, TMEM71, ATP6AP1, POMZP3, RNASE11, ITSN2, CATSPER1, DNMT1, TBC1D25, RAP1GDS1, SDK2, TRIM21, UQCRB,
RHOB, ATP13A2, HSD11B2, VMP1, NCAPH, RB1CC1, SPCS1, DNAAF1, AP1M1, RASGRF1, NCOA2, UCHL1, ACTN4, MLH1, HLA-DMA, PPIF, DNAAF2, KLHL27, MBD4, AGBL2, TNNI2, PSMD4, KCNAB2, TNFSF8, NEK3,
AP4B1, PRPF39, ZNF569, BLVRA, DDX42, MFN2, MKNK1, PLK2, SP6, CEACAM19, LPP, ALPK1, TSGA10, LRP5, BPIFA1, PEX6, LIFR, LCMT1, ARHGAP18, EIF3G, WNT8B, BLZF1, ANG, PFKFB4, ZC3H12A,
MT-CO2, UNC13A, ARHGAP25, PLD3, BANF2, CSNK2A1, PECAM1, YKT6, PAPOLG, KIFC3, MARK1, TMEM41A, CMTM8, LCP1, TIMM10B, RALGDS, TPBG, GFM2, ACADVL, CAPN5, ZNF215, TSNAX, MTBP, PPIG, ZNF785,
VPS26B, LAMB1, CASP6, MAP4K1, CAPN10, NDRG4, AVL9, CHMP2B, LAX1, RAB3GAP2, CCNY, IRF7, CTPS2, DNAJC2, PSMB10, IDO2, GSTO1, DEF6, DIS3L2, PIN1, MTCP1, SPATC1, SCN5A, FANCG, HTR3A,
PAIP2B, ZC3HC1, ZFYVE16, SLAMF7, OCA2, CERT1, ANAPC1, DMXL1, ZNF587B, TCAIM, NWD1, PSAP, DLD, MRPL57, MTERF2, DBI, LARGE2, NUP98, PDAP1, HERPUD2, C3orf18, HLA-C, ARIH2OS, TP53I3, RBM15B,
S100A13, SLC44A1, CES4A, ASIC1, SIAH1, SLC13A5, WDR4, STPG1, CNOT11, SAR1A, LYSMD2, NADK, TOX2, MRPL58, KCTD8, TAFA4, TCF20, ZNF652, GLIPR1, CLIC4, UFSP2, TMEM131L, GOSR1, HSPA1B, SPAG5,
LILRA4, TFB2M, KANTR, POLR2H, DIRAS2, KTI12, N4BP2L1, KCNE3, MLPH, IDH3B, THUMPD3, NALF2, SNCA, AXIN1, NAA20, RAB40C, TCOF1, KCNK1, RPUSD4, ADAM17, FAM174A, CSRP2, COP1, HMGB1, BZW1,
SNRPB2, IFRD2, PRSS21, ABHD4, CGAS, ERC1, KCNJ5, LRRC3C, PTK2, ZIC2, NAA25, SACK1E, NDUFB5, SLC31A1, LYPD3, EML6, NUDT8, SLC13A3, TAP1, MSMP, CANT1, IKZF3, HACD3, PRR14, SLC9A1,
DAP, FITM2, LCN2, CD164, ZNF891, OTUD3, TMA7, HLA-A, HEY1, LTN1, TCERG1, DHFR2, GAR1, NFATC2, EPS15, APOBEC3H, TUSC2, PWWP3A, CITED2, DHRS12, VRK1, ADAMTS1, SLC9A7, ESRRA, MTMR7,
DHDDS, TOR4A, ZMYND12, PHLPP2, SPRED2, ACER3, TNFRSF11A, SDCCAG8, XKRX, KRABD3, SPTLC3, CEP192, OAS3, ADAMTS6, GCK, PRSS8, KCMF1, ZNF44, GJC1, TAF3, MAPK4, ANO8, AKAP19, B3GNT6, IP6K1,
DMRTA2, ENHO, PTGDS, FAM216A, FAM3A, RFPL1, ADAM12, TAGLN2, ZNF774, VPS51, PEBP1, WDR45B, SNRPG, FKBP3, PSD4, ANKRD60, TAFA3, FAM91A1, ARID2, DLG2, MT-ND6, MTREX, UBE2H, EVX1, TTLL5,
CORO2B, BCL2L12, PTHLH, TMEM165, RFC1, FAM227B, B3GNT3, HSD17B11, TTLL9, ARPIN-AP3S2, SNX14, CFAP221, LMO7, FBLIM1, DHX30, CTSH, NARF, RUFY3, DGKI, MFSD1, OST4, STUB1, VHL, TFDP2, CCSER2,
FTL, MKKS, NPLOC4, ITPRIP, GBP3, CDCA5, PSME4, SNRPB, TTC16, TGFB1, ZNHIT6, SYNGR3, SPPL2A, PICALM, TNFRSF14, PI4K2B, IGFBPL1, YME1L1, KREMEN1, MAP4K3, CHAC1, ZFYVE19, GNB3, FNDC3B, URGCP-MRPS24,
METTL2B, TCL1A, SLF1, CUL4B, SLC44A2, TDRD5, TGFB3, ZNF704, HNRNPAB, VGLL2, CEBPE, ESD, TBC1D8, TYW5, SOHLH2, LNX1, EXO1, EBAG9, ZNF354B, ANKRD37, ZNF134, STEAP1, SPOCK1, HNF1B, EML1,
C2orf78, ZNF326, RITA1, C6orf52, SPRING, GCDH, MILR1, C19orf81, TBX3, RASSF6, ARPP21, NCAM1, ETHE1, RNF144B, WDR70, ELOVL7, POLR1B, BAMBI, QSOX2, VPREB3, EEPD1, SCD, TCN2, TNFRSF13B, UCP1,
RMND1, CCDC183, PLAC1, LAT2, DHX36, CRYGN, GPR20, VEGFB, DOK7, ZNF768, HAPLN1, DCTD, PFN4, SERAC1, STRN4, CHAT, TPD52, PITHD1, PLEKHA3, SETDB1, IFT70A, TRBJ1-5, SLC45A4, ZNRF1, FREY1,
CLN6, AP1S1, SRFBP1, PES1, SYAP1, EMILIN3, KDF1, SSTR2, PPP1R14A, DLST, QSOX1, KIF4B, CTSZ, CRYBG2, SRCIN1, MRPS27, PROB1, TMEM53, NRDC, ABHD17C, RPS6, NARS1, RHOT1, CTRL, SLC7A6OS,
MYB, TMEM98, ADIPOR1, LLGL1, HSPB6, NR2E3, ITGA2B, RHBDF1, TNFAIP2, GSTM1, SCN9A, LEF1, MTRNR2L1, PNCK, SLC7A1, ARHGEF10, CD99, LIMS1, BLOC1S2, FBXO8, NME4, SUCLG1, SKA1, PRCP, CLCF1,
ZNF691, ASCL5, RFXAP, GARS1, RTF2, MYCBP, PHF14, IGF1R, CEP290, SKIC2, CEACAM1, LY6G5C, PDZD9, SHISA4, PSG4, ENO2, ITGA1, KLF4, TNIP2, ANO3, MTARC2, NAA50, PHLDB1, CCDC190, HAPSTR1,
CCDC194, SRMS, NUP160, FRS2, DTX3L, SLC35F1, GPR39, RLIG1, TIRAP, CCDC171, RO60, NIF3L1, ATP6V1H, SOX30, FUCA2, FUT4, GARIN5A, WASF2, PLOD2, SLC19A2, PKP4, ATXN7, PTCH2, ISCA2, TAOK3,
HTATSF1, ZSWIM6, UBQLN4, MYO7B, COX10, GLDC, AMOTL2, ZNF599, ILF2, CAMSAP2, POLL, MICAL3, TENT5A, BMF, PPIB, SYT6, ARL5A, TRIM16L, LARP6, SPI1, CFAP43, PYURF, ADAMTS17, NUSAP1, NDP,
SPINT1, NAP1L3, SNTB1, ATG13, DMBX1, MCU, ARMCX5, SLC25A10, GNL3, TPM3, CHPF, EXOC4, PGGT1B, NR4A1, RPGR, FAM220A, SEC14L4, HDDC3, ZNF384, CFP, EBPL, MYRF, PLCD1, MGAT4B, PTGIR,
MAGEH1, MTERF4, RAPGEF2, POLR2G, POLB, SLC44A3, RAB5C, CCPG1, GUCD1, TP53BP2, ZFR, SEPSECS, DYNLT4, PANK2, MRPS17, MRPL38, SMC3, IGFBP7, SHROOM1, PLCB4, LACTB2, ZNF791, TBL1XR1, MUS81, UNC93A,
UBE2G1, CARM1, ACO2, NDRG2, DRC4, GGACT, RBM27, CD47, CFAP46, GPD1L, BEST2, OTUD6B, FBH1, SLC25A27, MCOLN2, GABARAPL1, TEX261, MSL3, IDH2, CFAP299, POLDIP3, VCP, BABAM2, TNFRSF13C, SNRNP25,
RNF17, VWA7, F3, PYCR1, IPPK, RPL31, CHAMP1, CERS4, SH3BP4, ZXDC, NACC1, NRIP3, CLYBL, MRE11, RIMS3, STX18, HAND1, SNX27, FGD2, PCYOX1, USP33, VASH2, RASA1, VPS8, ATM,
CIITA, PANX1, GTF2H2C, SCOC, MYH9, LTC4S, ZNF34, MTF1, NIT2, RAI14, KCNB1, DDB2, ELK3, PUM2, CLDN14, H2BC13, ARX, EMC6, ZNF627, PHF8, GLOD4, POLE, DIAPH3, RTL8C, SEPTIN8,
PPP1R12C, LBHD1, PLA2R1, CLPP, SPATS2, TIGD2, FAM76A, DPY19L1, RAB2A, CIZ1, DNAJC6, RBM10, MAP3K14, RELL1, CDCP2, NDUFAF6, EFCAB7, TRAPPC14, SRP72, CHFR, TMTC1, COX18, KCNN3, LAMC2, TMEM164,
COG7, ZNF512B, TRIM59, MOSPD1, ZNF670-ZNF695, ITPR1, PDIA3, EML2, MAB21L3, ZNF607, SERINC2, UTP23, SORL1, CCNP, ITPRIPL2, HDIP1, ITGB1, TBC1D13, ADPRHL1, ZRSR2P1, ULK3, SNX2, SNRNP40, BRIP1, SLC6A14,
HMGCR, UAP1L1, LRRC9, ARL2BP, MSANTD1, ZMYND19, USP40, RARS2, MYO1G, OTULIN, GTPBP1, RNASEL, ZNF233, CHI3L2, ZDHHC23, AARSD1, ADGRF5, ZDHHC8, KCTD7, OXR1, FZR1, GDI1, BTBD2, FRS3, SNCB,
IL31RA, NMT1, RNASET2, CLPX, PLAC8, SERPINB5, SFT2D3, AMT, CFAP73, MAP6D1, ZNF467, TBX21, MTMR3, NEMF, TMEM163, MRPL53, CUEDC1, AKIRIN1, GOT1, PHLPP1, BBLN, TMEM63C, VNN3P, ARHGAP19, MANEA,
IK, SALL2, SLC2A10, ADI1, MRPL52, NUPR1, COX20, SPESP1, POMP, ARF5, HECW2, TJAP1, PTGES3, EGR2, ARAP2, OCIAD2, SLTM, KAAG1, LGALS12, DAB2IP, IRF4, SELL, TDRD10, ZNF432, KRT14,
ESYT2, CHM, FBL, TAF1D, ZNF706, ATP13A3, KIRREL3, TMEM129, IFT122, SYPL2, ZNF274, KRTCAP2, ARHGAP20, C2CD5, COL4A4, TERB1, POP4, DGCR2, KBTBD8, GDPGP1, CHKB, H2BC15, RFC3, TESK2, TNIP3,
ISYNA1, WHR1, ZNF121, MYCBPAP, VTI1B, ALDH1A2, ALOXE3, MSLNL, ZNF587, MAGEE1, PCNX3, RBM15, ANKRD33B, EME2, PPID, GRHL3, WDR5, ECT2, SEC61B, P4HB, PRCD, DGAT1, MIEN1, LCLAT1, HEMK2,
MSANTD4, ARID5A, GOSR2, EXD1, TRMT10A, ATRIP, CNOT9, TBC1D8B, NOX5, GIMAP1, UBR7, PIK3R4, TBC1D10B, ULBP3, ADAM10, PLEKHB2, NOL4L, COPA, CHST7, NDUFA11, TMEM184C, SLC34A1, ITPKB, GALNT5, RNF181,
KMT2C, MEST, ATG5, CD74, DOHH, PTDSS1, SDR42E1, ADCK1, SRI, KIAA1755, EEIG1, OAZ2, ABR, A3GALT2, HIBADH, TMEM205, LRRC8B, SELENOK, ZNG1C, SLC39A1, ZFAND4, ASTL, ZNF324B, STAT5B, USP8,
TPPP2, SLC17A9, PXMP4, PIGBOS1, LBR, C18orf21, PLTP, BICRAL, C1GALT1C1L, TARDBP, TM7SF2, STN1, CNTN4, KRAS, HSF5, USF2, USO1, RBM3, XPR1, LIMA1, TMEM135, TRAPPC11, ELL, MBLAC1, FRMPD1,
EIF4G1, ATP6V1D, TEX30, YRDC, PBRM1, LSM14B, SH2D3C, TMEM101, TOB2, CLIP1, PRR4, SCO2, GABRP, SSBP4, RBPJ, PPIL4, ZNF620, DZIP3, SMO, BRSK2, KATNA1, RNF220, GJA4, IDO1, GLMN,
HIPK1, PLCD4, PGAM1, UBE2D3, IL12B, PPP2R5E, TTC12, PKM, COL6A1, RPS7, DHRS13, PTRH2, SLC5A7, RAB11FIP1, GBE1, RAB26, SIVA1, SREBF2, SLC4A8, IFNGR1, WASHC3, ABCB9, DHX29, CRKL, HS2ST1,
MARCHF5, SGK2, SLC7A8, ALG14, HES7, SCN1B, FBXL15, DLX3, MFGE8, PHETA1, STOML1, SATL1, SIGIRR, PSME2, PRH1, DDX27, NTRK1, CDKN2A, TFDP1, CERS6, ANKRD39, HDDC2, SEC14L6, MRPS12, HEBP2,
EXOC2, EPHB6, CATSPER4, AQP4, CLIC6, GPR21, CELA3B, ZNF282, ADAM15, PNISR, C16orf46, CEP70, IL18R1, DIPK2A, AK9, PRRC2C, KHNYN, AAR2, VEZF1, ZDHHC12, HNRNPU, GTF2A2, SGTB, LGALS13, NRCAM,
KYAT3, BCL2L11, UBE2E2, SCG3, BLVRB, APOB, PPP1R3A, ARL11, ODAPH, PRRX1, AQP5, IL36R, KHDC4, MAN1A2, CDK3, LIMS2, ODF2L, GAS1, RPL3, LGI3, LACTB, LIPA, ZP3, EFEMP2, FFAR1,
TNFRSF8, SERPINB9, SMYD2, MAML2, SHCBP1, UBL4A, TMEM108, WDHD1, EID1, CAMK2N2, MT-CYB, NBR1, DHRS1, ZNF300, MITD1, MEFV, TARS3, PIR, EOGT, WWOX, SBSPON, STX4, PIM1, ZYX, MCM3AP,
TCEA2, SS18, METTL22, DBNDD1, NBEA, PLCB1, KRT18, C8B, TRIM7, ATP5MC2, FOXN3, FLCN, ABL2, THOC7, ACIN1, CCT5, TRIM34, FOXA1, KDM2A, PRMT9, INSM1, MN1, CHCHD1, WAC, HNRNPH2,
FBN1, ELAVL2, CFAP69, FANCM, ALKBH7, RNF217, SCN4B, CFAP251, ACOXL, RAE1, FADS2, PEX11A, BTRC, TIMM17A, ATP5MF-PTCD1, RBMX, P2RX5, TSC22D2, ZFP14, ARF4, PRORP, ZNF586, EIF2D, PKP3, IGFBP6,
SBDS, OTUD5, RPS18, TRAV8-1, PCID2, ELOVL4, YEATS4, KIF23, SF3A1, DIPK1A, HOXA5, IFT57, FGD6, TUBB8, CX3CL1, NRG4, C1orf232, GOLGA4, ZC3H3, ZNF181, TOMM5, MED21, GUF1, DCTPP1, STYK1,
GAD1, ZNF280A, ZNF229, SSR3, FAM171B, HAGH, GALNT7, SELENOF, MORN4, TADA1, HNRNPUL1, YDJC, NR2F6, CHST10, EIF4E1B, EIF3A, PER2, SRP54, TIMM9, UBL3, PAK5, FANCE, IMPACT, ABCG5, UBE2E3,
MYL12A, ZSCAN21, PPP2R1B, RAD52, SPNS1, PIGG, KIF2A, ZNF93, DLC1, HEATR1, ZFP82, TMEM121B, MTMR8, FBXO25, PPP2R2D, SPRED3, UBXN11, ZNF565, ABHD12B, KDELR2, KANSL3, CDKN1C, RANBP10, CACNG2, FDFT1,
CACNA1D, LRRN4, MADCAM1, YARS2, TUB, UQCRH, CNR1, BPNT1, ZPBP2, ADISSP, PPTC7, COG3, POP1, CARF, TMEM185A, VIPR1, SFMBT1, EPC1, HGS, CSDE1, FAM114A2, DCTN5, CCDC90B, WDFY2, CCDC127,
DSCC1, RNF187, CRHR2, OR5AC2, SH3BP5L, ELK1, BCCIP, CXCL8, VPS13D, TEAD3, SPTLC1, PROM2, SLC52A2, TDH, SLC20A1, SLC9D1, NDUFB3, RABEP1, SMARCA1, C8orf44, MET, SDHC, SIPA1L1, BCDIN3D, KLF16,
NBPF1, PPP1R11, LRATD1, ZFYVE26, ETFBKMT, DUSP5, TSC2, FLT4, SEMA3G, CDPF1, TGM4, ANKH, SCAF8, ACHE, PSPC1, TMIGD3, DRAXIN, PDE2A, KATNB1, MCL1, NAGPA, GPLD1, TAF7, ATP1A1, EDN1,
RNF180, SRGN, ZBTB37, USP34, BIN1, CCT6A, ALYREF, SF3A3, MANF, GNB5, EID3, SET, C10orf143, KIAA0319L, ERBIN, SNN, TOE1, CNN2, NSUN6, TKT, OSMR, KAT8, POM121, DNAH12, MZB1,
CEP72, C1orf74, ZMAT3, GDE1, CD53, SERPINB6, CFAP57, NPR1, KYAT1, CEP63, RARA, SUOX, KCTD18, FAU, GNPDA1, ERCC6, MNT, PERCC1, NDUFA2, SYCE1L, BEX1, PPP1R3E, IFI27, HESX1, ATIC,
SYK, LOXL4, HSPA1L, EREG, TIMM17B, APEX2, TSPAN31, HECTD1, IRF2BP1, MKRN3, HIRA, ZSCAN22, SLC51A, GNG8, SRRM5, NCCRP1, CLC, SLC17A7, HMGXB4, DNAJC7, WDFY4, TTBK1, CDV3, PKIB, CASP8,
NDUFB2, ALDH5A1, FBXL5, AMER1, DLG1, ARHGEF1, EXOSC9, KSR1, GOLGA7, TMSB15B, DNAH1, YWHAE, CALCR, NSUN5, SRPK2, AVPI1, LSM8, BLM, BAG2, ERN1, IER2, NEIL3, TACSTD2, MBOAT2, BCAR1,
IKBIP, LGALS9, ST3GAL5, PNPO, GALNT8, UBFD1, ASB16, DDX51, ZNF75D, EPSTI1, H1-0, BAX, DENND2B, ZBED1, EVA1B, TMEM105, ICAM2, THUMPD1, WAPL, P3H4, ECI1, GNAT3, OPHN1, SARS1, RCN3,
SBNO1, ZBTB7A, CFL1, INF2, ABCA5, NMD3, PKD1L3, FNDC4, CCDC25, SF3B4, ZBTB11, CPT1B, DRC9, STX17, DCTN1, SPRYD4, TRIM41, PPARG, ACVR1B, METTL3, EIF4A2, SLC25A39, KANK2, SUGP1, NDUFS6,
DEMA1, DISP2, MTSS2, CACNG4, MRPL15, KRT13, RNF139, PTGFR, ACSF2, ARFGEF3, TGFA, ELAPOR2, CAPN14, MADD, PHACTR3, RNF6, ZNF430, HIGD2B, ACE, EFNA5, CLN5, ADIRF, TLCD3B, FAM13B, IQSEC1,
POMGNT2, FBXW11, TBC1D22B, PITPNM2, CFAP61, DYRK4, PRR16, EMC8, CD83, EI24, TCEAL3, RPGRIP1, TAPBPL, RPN1, PTOV1, ZNF296, ZNF234, MARK2, CPVL, NCOA3, ABI1, KRT7, NDUFA10, UBE2K, MAK16,
IMPDH1, TMEM79, CERS2, OSGIN1, SNAI3, TYMP, MCAT, PAH, PLPBP, CHID1, DAND5, POC1B, ITGAE, LSM3, YES1, FOXRED1, UQCC3, LCN15, CUL2, MYL11, SLX9, TRDV3, ETNK1, PIGL, GPC4,
LUC7L, GRK1, CDK5R2, ADPGK, TRBV7-3, TNFRSF10D, GPR173, ST18, ZKSCAN4, ZNF346, RP9, TEKT3, LPCAT2, AAAS, GTF2H5, CAMK1D, ATP2B2, RPS29, RIMKLA, SERPINH1, ZNF558, VLDLR, CT62, LAGE3, TMEM116,
TGOLN2, PHYHD1, INPP4A, STIM1, GPNMB, EEF1AKMT2, PHF3, FBXO28, RBM34, STRN, ELMO1, ZNF761, PM20D1, ECH1, PRDM15, UBE2D4, PHIP, KMT5B, TTK, CDC27, SCNN1A, MRPS34, HEXA, PLXDC1, SPTBN1,
XTBD1, FERRY3, SFPQ, KIF20A, KIAA1549L, RPL5, DHX34, IL15, CLCN2, GAB1, ST3GAL6, IDUA, VMA12, ZDHHC13, PTDSS2, AMZ2, PLPPR3, RPS28, DDX20, MAPK1, CORO6, UROD, ANXA11, WRAP53, HUS1,
AASS, ZNF33B, SGMS1, CHKB-CPT1B, SIRT4, TMEM68, ATP6V0A2, KANK1, STAM, URM1, OSBPL6, ARHGAP29, FER1L5, NOL6, CARMIL1, ZNF354C, NPR2, INVS, MPI, DRC12, S100Z, NEK7, MAP2K2, CLASRP, SAP30,
STK39, CCDC85B, SCLT1, FRMPD4, WDR7, ANKRD52, BPI, PRELID2, IKBKB, TBC1D9, SLC35D2, ZC3H12D, TNRC6A, FNBP1, PLAGL2, PDK2, FAN1, EDF1, RTBDN, FOXC2, EPHX3, SETMAR, ENPP4, CCDC170, TIGAR,
CHMP6, OGFOD2, IQCN, PHF5A, HSPA6, CROCC, KCNAB3, DAB1, CEP131, SHANK2, GSTP1, ATAD2B, COL4A5, HDAC8, NR4A3, ABCC1, FMO4, RAB8B, NOTCH2NLA, GASK1B, SNAPC1, HNRNPK, CA12, SYNJ2BP, PCCB,
IL23A, IL17RA, RASGEF1A, ZBTB24, DNAJC3, DSTYK, CCDC9B, ASPHD2, TSNARE1, UBE2B, DUSP23, RILPL1, PAQR3, LYPLAL1, LHX1, CTNND1, CDC42SE2, MYOCD, ZNF862, ZNF24, FICD, PRELID3A, TTYH3, FMNL2, ABCA6,
SLC15A3, PAPLN, RND1, MLXIP, CCNI2, C1RL, CD59, SPATA7, FOXK1, VSIG10, NME9, BLMH, SPATA31E1, SLC5A2, CTU2, TTC27, TEAD2, CD163L1, TMEM161B, ATG9B, STEAP2, SKA3, POPDC3, NR6A1, P3H2,
CEP120, KCTD1, ZFYVE21, BOLA1, SEMA3E, POLR3F, ALDH18A1, PRKAB2, EFNA3, MYCL, WNK3, PEX7, ZNF575, NOC4L, ARHGAP24, NBAS, BTAF1, MTG2, RP1, ZNF319, SCML1, DUSP10, ZNF511, ABCD4, UCN2,
LIN52, HTRA2, GPATCH4, UNC50, TNFRSF1A, HOXA6, CRYBG1, KIF1A, H2AC14, PTTG2, PAOX, PAXIP1, ATP1B1, PLK3, AFAP1L2, CCN1, ACY3, DLL4, GTPBP2, VMO1, MRC2, CLCNKA, CIAO1, CCT3, TNNI3,
ZNF543, NOM1, KLHL17, MPZ, RING1, CD80, SLC25A18, COLQ, CRAMP1, RPTOR, REEP4, SHROOM3, PKD1L2, USP7, FTSJ3, THAP7, PTPN14, PHACTR1, PIKFYVE, ARL10, C1orf210, MOB1A, ATP6V0C, MMADHC, CCDC40,
MANBA, CTAGE1, LDHD, ZFP30, EAF1, QTMAN, STAT6, TTLL10, FAM76B, DMKN, DKKL1, RASSF4, CRYZL1, ATP6V1C1, C2orf15, CCN6, GRINA, EMP3, LAD1, DOCK1, ZDHHC3, PLA2G15, LAP3, STX2, HPCAL4,
EFNB2, TSEN15, HEG1, RUSC1, LPXN, EFNA2, TET3, KBTBD6, PARP9, ST7, PEDS1, ADGRG1, LINC03040, ERG28, NAAA, AP1G1, ZNF41, PLSCR3, DCST2, AGAP1, TRAPPC4, SEPTIN7, MSANTD3, PSAT1, BHLHE40,
STX16, RSBN1, ZNF839, NXPH1, TMUB1, TMBIM1, VPS28, BCAR3, FAXDC2, METAP2, IRS2, BHLHE41, DCAF1, TMEM60, HROB, SEC14L5, IFT140, ORC1, SOAT1, CUL4A, BANK1, DCUN1D4, THAP2, FGD4, C16orf95,
KIF18B, IGFLR1, SDC3, SMLR1, OSGIN2, FTSJ1, SHISA5, THOP1, ANKS1B, GSN, ITGAV, TRIM28, ZNF577, KREMEN2, MED10, NSUN2, CALR, KCNH7, POLR3K, FAM162A, ERLIN1, WT1, MTRF1L, RPS15, TCEAL8,
DSC3, THOC3, NLRP2, SUGCT, GEMIN7, LDB2, PSMG3, SLC1A1, SUDS3, DVL2, TRPM4, SLC35B1, SP2, KPNA5, BHLHE23, R3HDM1, SERTAD2, CPS1, WBP2, ETF1, FHIT, PEX26, G6PC1, NECAP1, SPIN4,
HPS4, DESI2, SYDE2, PPFIBP1, AVPR1B, IRAK4, TCF19, MGAT5B, TCF25, POLR2A, ALB, ZFYVE27, PDGFC, CDK6, ZNF451, MS4A14, TLE5, ZNF468, SORBS3, AK6, PLLP, ARMH4, CDK7, SMPD2, TGFB1I1,
NAIF1, MT-ND4, PLSCR1, CCDC142, SP110, NRBP1, REXO4, ARHGEF9, CTSD, PHC2, SIDT2, ATG9A, PARM1, ASPM, BNIP1, TIPARP, CMTM6, SPATC1L, EPB41L3, NAXD, SBNO2, SLC25A24, LMNB2, ATOSB, LYPD6,
GLTP, MTRFR, SOX9, EAF2, SLC35C1, SLC16A10, HMOX1, NVL, OAZ3, PLP2, CYP24A1, ZNF780B, SCIMP, NOTCH4, ZXDB, CHMP1A, BAZ1B, HNRNPH1, PTRHD1, REXO2, NTAN1, KMT5C, RDH11, ACVR1C, SCRN2,
CP, PSMA5, BCL9L, SIX5, UCHL5, MOB2, ZNF227, XKR7, CHD3, B3GAT2, ACOT8, FAM193B, RSPH1, CYB5R4, MARCHF7, MYLK, ANGEL2, RGS9, FBLN1, TBC1D30, ATRAID, MACF1, LRRCC1, B4GALNT1, TIMM22,
BRPF1, UBA5, KNSTRN, RAPGEF6, CREM, SEMA4A, SETX, YARS1, CLK2, ZMYM3, IQCB1, MKX, FLOT2, LARS2, MBTPS2, CCDC93, CLU, HDAC3, LRPAP1, RBMS1, SEC61A1, EIF3B, REPS2, ATG4B, AGTRAP,
MRM2, PAWR, DNAJB12, CARD10, PAK2, CDKN1B, EPHA5, APBB1, ACKR2, ARPP19, ROBO3, FANCD2, EYA2, GPN2, PIGV, SYNGAP1, SLC7A6, PARVG, MIR9-1HG, NT5C1B, NOLC1, RBM11, TTC17, SLC35F5, SIGMAR1,
ADGRG5, ISOC1, ALPK2, PPFIBP2, LHX6, NFIX, LRIG3, SNORC, TPM4, TERT, VIM, RSPH6A, BRDT, EXOSC1, NSMAF, TIMELESS, TDP2, OS9, IL5, TTL, BAG1, PIGN, RHBDD2, LMO1, RFC2,
STMND1, TMEM223, CDC50B, SPACA6, COPG2, EVA1C, JMJD7, ASB3, ARTN, GUCY1A2, KLHDC8B, SORBS1, RASGRP1, ARHGAP1, TMC4, EIF2S2, RTRAF, ASAP1, KPNA2, MPPED2, KDM4C, DAPP1, CAPN1, ZNF124, PHF7,
MRFAP1, TRIM66, SNRPD2, EHBP1L1, DOCK2, PDE3A, UBE2W, POLR3A, NT5C3A, KLF7, ZBTB32, KATNAL2, CBR4, YIF1A, MFN1, CCDC69, THOC6, SLC22A31, TMEM190, CAMK2D, TRIML2, CEP41, RNF41, GPHB5, DENND6B,
UBAP2L, EMX1, NBDY, ZNF433, GRN, ADTRP, PRPF38A, CEP350, NUDT9, APOA5, DCLRE1C, TRIO, TESC, UPP1, GRAMD1B, RNMT, TXLNG, HSPA5, ZNF285, NUBP1, DNM1, CATIP, BRD10, HMGN2, MIGA1,
TFAP4, PYROXD2, SNX25, SLC35E4, TINAGL1, ANKRD7, GAS6, ABLIM2, CHCHD5, PHF23, TREX1, KLHL9, TTC9B, NME1, COXFA4L2, CNIH1, AKAP11, RDH14, ISG20L2, RRP12, GSTM3, PNKD, THSD7A, PEX1, GABRB2,
PKN3, PDK1, ZNF786, TMUB2, NR4A2, TSPAN33, PDS5B, AGT, EVL, BORCS8, SEPHS1, STYXL1, NHLRC3, CASC3, E2F6, MTCL2, CDNF, NBPF11, STX11, C18orf32, B4GALT3, POU2F2, AGBL5, AASDHPPT, PDE6G,
ANP32B, SH2D3A, CEACAM16, TMEM132A, KCNA6, VAMP3, EPAS1, MINDY2, NEK1, ABHD14A, KLF6, SLC45A3, GSKIP, SOD2, SNED1, MBP, MYOZ3, MMACHC, CYP26A1, MX1, YPEL5, U2AF2, RAP2A, NUDT1, FCRLB,
GCLM, CORO7, ELAVL4, FUT3, DAPK1, WDR83OS, GPR85, XBP1, ACSL1, OBSCN, PIK3CB, NUDCD1, GSK3A, ARMH3, RANBP6, PTGES2, CROT, SYT1, CIDEB, CHCHD6, PIMREG, SLC39A4, EGLN3, MAFG, ZDBF2,
RPL18A, BCKDK, TFAM, PAX8, BEX3, STARD7, POLA2, TNNI3K, CHTF18, CABYR, SRCAP, TRAM1, EGFL7, ADSS2, EFNB3, SGK3, THOC2, LYPD6B, ARNT2, RNF170, RNF151, FASN, KLC4, MKNK2, COL6A3,
RAD1, C8orf76, PLEKHA2, PROSER3, UBIAD1, CEP85, ST6GALNAC2, PTPN18, POFUT2, MAP9, RABEPK, ASB6, ZNF324, TMEM158, CHST11, ROMO1, NOA1, PLCH2, TRIM25, DYSF, CA2, PEX5, FBXO33, TBCE, NPIPB8,
TET2, MOCOS, STYX, NBEAL2, CHIT1, ZNF709, CERK, E4F1, MYOF, ACTL6A, ARHGEF38, ZNF445, H2AC21, SNX22, RTN4RL1, RPSA, MAPK8IP3, PSENEN, SLC41A1, GATAD2A, EDEM1, EHBP1, DCSTAMP, MAGI1, LXN,
OXLD1, AGO2, CISD3, PRKN, DPYSL2, COCH, PHRF1, PRMT2, NELFA, SAMHD1, MAP4, KCNB2, CDC14A, MGA, GPC5, SH2B2, APAF1, VPS29, CDC42SE1, PIP5K1C, XPO1, TBC1D1, PARP4, SREK1IP1, CNOT12,
SESN2, RCBTB2, RBM38, GPR15LG, ARL6, CETN3, TGM5, ZDHHC14, SGSM2, UNC13B, THAP9, ULK2, BRD9, RPS10, TATDN1, BAHD1, TDG, CLCN5, NSUN7, HSPA8, ADAR, FDX1, ZNF281, TRAP1, IGFBP4,
INCENP, ABCC10, FKTN, HCST, LYN, MRPL37, SEC63, CST9L, TBX20, RAMAC, LMAN1, CYP46A1, DDIT4, HSD17B6, LCA5, NAP1L4, IGHJ4, ZNF449, LACC1, S1PR3, CA10, INHBA, BAG4, LCN10, CCDC106,
TMEM11, RBM24, RAB31, LIN9, STK38L, CLTC, CEBPZ, ECD, SLC24A3, CSTF3, SCML2, KRT19, HNRNPC, FRAT1, PDE4C, HAX1, FRK, PSMA3, ACAT2, SLC16A3, EEF2K, IL1RAP, SHISA3, GPSM1, TGIF1,
POU2F1, PPWD1, CIRSR, GALNT11, RELL2, CIMIP2B, CPN2, ORC4, PEAK3, ZNF367, CIMIP5, SRSF6, FMNL3, ATG7, CRTC2, C1orf56, TMEM128, CNOT10, TFF1, SMIM8, ZNF668, SSC4D, PBX2, SSBP2, KRT10-AS1,
FSD1, GTF3C6, TRAF2, SQOR, SUPT4H1, ORAI3, ZNF585A, UBL7, GABPB2, ATP5F1E, FAM219B, FAM50B, ABTB1, AIRE, COPE, TMEM258, IWS1, ACAD8, ZZZ3, RTKN2, GGA1, TOP1, DDX50, AATF, C5orf46,
SMARCAD1, THEMIS2, RHOC, SSPN, IQGAP2, AP1S3, NHERF2, UTP11, IPO9, RIMS4, RRP8, DKK1, DBF4, EFR3A, RNF24, ANKRD62, LRIG2, CMC1, SCNN1G, HSD3B7, BTBD9, KLK12, UBE2Z, TMEM181, ACYP2,
MCM4, NDUFA1, LCORL, SHARPIN, G2E3, EFCAB13, PLCL1, DKC1, SWAP70, CERCAM, KY, WDR25, GSPT1, ARL8B, CHCHD2, INMT, SOX2, CD81, EIF3D, PCSK1N, BRAT1, ERCC5, GPR161, HSPG2, CDK5RAP1,
SNU13, HSF2, CAB39L, SLC25A51, APOBEC3G, RAB5A, TMTC2, ADPRS, CCDC47, PTGER1, SYNRG, SUSD6, ZNF724, SH3PXD2A, NR3C1, RNF213, P4HA1, GAS2L1, ATAD3C, NGDN, WDR81, SH2D4B, DLG5, CNIH2, ETFB,
CT83, ANKRD13B, SACK1H, DEAF1, LRRC49, TST, IFIT3, FANCC, ABCD3, ADCY8, TGFBR2, ELAVL1, NAA15, GNPTG, GNE, PPIP5K2, NDUFAB1, PLPP4, BPNT2, ANTXRL, PPP1R8, NFRKB, EFHD1, MGAT1, TP53I11,
WDR6, PIERCE1, SKP1, EPHB2, ETAA1, RAB12, TRANK1, APBB1IP, BRF2, MYO9A, TMEM256, GPN1, OSCAR, H2BC5, RBM25, EPOR, ELL2, USP4, ZNF556, TRIB2, MAPK10, MTHFD2L, ABHD10, ARHGAP35, DNM3,
MAPK3, LRRC25, SNX1, EML5, ZNF485, C9orf40, CCSER1, COPRS, SMIM32, BTF3L4, INPP5J, FZD9, OSR2, GPAT4, PDHA1, RMP64, SMIM23, COL24A1, VPS25, ZNF836, COLGALT1, L3MBTL2, RPL13, LRP12, LRRC75A,
ANKS1A, MEIG1, RAB1B, PGLS, PERP, MVD, PTCHD1, F11R, CALCB, RLF, EXOC3, NDE1, SPATA6L, FXYD4, IFT74, SUPT3H, CCNJ, PAN2, HAGHL, ARL4A, AOAH, SLC39A3, LGMN, RPA2, PALD1,
WDR12, KLHL6, NCOA5, PAPPA2, FAM168B, MUC20, SNX7, GPI, CELF5, DRC5, SH3TC1, R3HCC1, EID2, ITGA4, IL1R1, TAFA2, MTOR, HSPA1A, PPME1, LRP10, EPB41L5, PDS5A, FUZ, DPM3, EPM2A,
E2F1, HELQ, CTRB1, INPP5K, UHMK1, SEC23IP, RAP2B, SPATA32, ZNRF2, GORASP1, CAND1, GOLGB1, CDH3, SPATA12, IL1RAPL2, DVL1, VKORC1, IGSF23, VPS13A, COPZ1, DEPP1, SYT8, GYG1, PLAAT3, NCALD,
PHF20L1, CDT1, GLI1, RANGRF, GID8, STAU1, PCOLCE, NFKBIB, CARINH, KCNJ4, ABCD2, ZNF226, BNIP2, STXBP5L, TPPP3, CSNK1A1, MRPL11, MUC12, WNK2, SH3GLB1, RRAGB, SYT5, KCNQ2, RAB11FIP5, IPMK,
PSMB5, MIER2, VIRMA, RBM14, SLC26A8, P2RX1, RUVBL1, WWTR1, ZC3H15, TSPAN1, RFT1, FEZ2, ACTR1A, MCAM, OSBPL11, ABCG4, UGCG, MATN3, ADAM29, KHK, TRAPPC6A, RPAP3, PRR19, AIRIM, ZNF619,
CLTB, LRP8, ARF1, UBAC1, DLGAP5, TRAPPC6B, SLC25A23, RFWD3, KCTD16, CCDC83, ADPRH, CAPN12, RAD51, KLHDC9, ASCL1, LOC730098, MBD3L1, ERH, PSME3, TIMM50, MUC5B, UTP14A, SRSF1, CRB3, MALSU1,
IGF2R, TPPP, TRIM8, BTC, GTF2F2, MAGED2, PEG10, DHX35, TMEM63A, CREB3L3, ARHGAP32, PI4KB, POLR1H, AP1S2, OASL, FOXO1, PPP1R35, RRP9, FAM168A, SMARCD2, TMEM254, LIPE, TRBV14, GPR63, SCGB1A1,
COX6C, DPY30, SLC8B1, CDKN2C, SELENOP, SIX1, CORO7-PAM16, TMEM238, TTC23L, ITGB4, ZNF335, RORB, SEMA3F, TCP11L1, TXNDC11, FAM174B, ENC1, NEK2, BDKRB2, DCBLD1, SPATA1, XKR9, CKS1B, BIRC2, ZEB2,
ZNF684, FBXW8, SNRPA, AGPAT3, CHRM3, GLTPD2, GPR35, BCL6B, GRSF1, ATP2C2, MAML3, DDX18, PPM1F, JCHAIN, ZNF397, QPCT, ARHGAP27, ZCCHC14, THTPA, ERBB4, PASK, ZBTB48, TSR1, AGK, NGEF,
MAEL, POU6F1, TESMIN, TAF9B, DDX10, PHYHIP, TTC6, ZNF30, NKX3-1, BATF, ANKRD36B, C1QTNF1, MEF2D, TUBB2B, DNAJB13, DMAC2, VAMP7, DIAPH1, MX2, CBX8, OPN3, TMEM64, TIGD7, MIIP, PPP2R2C,
RGS5, INHA, RDM1, CARD14, NR3C2, ELOVL1, TMEM35A, MTERF3, DUS2, NTPCR, FBRS, ACP4, RPS5, PRMT1, MTX2, FZD1, NDUFB1, MRPS24, RNF14, DIO2, IPO5, NUFIP1, ESAM, DPYSL4, RCAN3

Transcription factor: ZEB1 (zinc finger E-box binding homeobox 1)
